VD11
Caenorhabditis elegans, WormBase anatomy annotations

Ventral cord motor neuron, innervates ventral body muscles, probably reciprocal inhibitor

Identifier: WBbt:0004589
Parent terms: is a ventral cord neuron; is a VD neuron

Genes expressed here (15):
- ced-10 (Ras-related protein ced-10): WBPaper00005004
- dop-3 (Dopamine receptor 3): WBPaper00060815
- flp-3 (TPLGTMRF-amide): WBPaper00060815
- ina-1 (Integrin alpha ina-1): WBPaper00057276
- kin-20 (Casein kinase I isoform delta): WBPaper00059048
- lin-39 (Homeobox protein lin-39): WBPaper00059042; WBPaper00060123; WBPaper00062521
- lin-41 (Protein lin-41): WBPaper00061922
- mab-5 (Homeobox protein mab-5): WBPaper00060123; WBPaper00062521 | enriched, WBPaper00066550
- nmgp-1 (Neuronal Membrane GlycoProtein): WBPaper00062210
- npr-1 (Neuropeptide receptor npr-1): WBPaper00005157
- unc-25 (Glutamate decarboxylase;Glutamate decarboxylase 1): WBPaper00003350; WBPaper00003619; WBPaper00050266; 1 more | enriched, WBPaper00061651
- unc-30 (Homeobox domain-containing protein;Homeobox protein unc-30): WBPaper00060123 | enriched, WBPaper00061651
- unc-46 (Lysosome-associated membrane glycoprotein 5): WBPaper00050266; WBPaper00060815 | enriched, WBPaper00061651; WBPaper00066550
- unc-47 (Vesicular GABA transporter): WBPaper00002911; WBPaper00003619; WBPaper00050266 | enriched, WBPaper00061651
- unc-55 (Nuclear hormone receptor unc-55): WBPaper00041941

Genes expressed here: WBPaper00060123 (21):
- alr-1 (Homeobox ARX homolog alr-1)
- ceh-100 (Homeobox domain-containing protein)
- ceh-13 (Homeobox protein ceh-13)
- ceh-18 (Homeobox protein ceh-18;POU domain protein)
- ceh-20 (Homeobox protein ceh-20)
- ceh-21 (Homeobox protein ceh-21)
- ceh-30 (Homeobox protein ceh-30)
- ceh-38 (Homeobox protein ceh-38;One cut domain family member)
- ceh-39 (Homeobox protein ceh-39)
- ceh-41 (Homeobox domain-containing protein)
- ceh-44 (Homeobox protein cut-like ceh-44)
- ceh-48 (One cut domain family member)
- ceh-58 (Homeobox domain-containing protein)
- ceh-74 (Homeobox domain-containing protein)
- ceh-82 (Homeobox domain-containing protein)
- ceh-88 (Homeobox domain-containing protein)
- ceh-89 (Homeodomain-only protein)
- dve-1 (Homeobox protein dve-1)
- nsy-7 (Transcription factor nsy-7)
- unc-62 (Homeobox protein unc-62)
- zag-1 (Zinc finger E-box-binding homeobox protein zag-1)

Genes expressed here: enriched, WBPaper00061651 (65):
aat-3, C06E7.2, C46C2.2, cah-2, cebp-1, chdp-1, ctc-2, ctc-3, D1079.1, E04F6.10, ears-1, eat-6, F21D12.3, F28E10.1, F46A8.13, F54E12.2, F58F9.1, flp-15, glna-3, H14E04.3, hsp-70, ida-1, ilys-4, kcc-2, lntl-1,
M04F3.4, mab-9, madd-4, mua-3, nac-3, nlp-15, nlp-78, nssp-12, nssp-19, nssp-7, pck-1, pfn-1, R05D7.3, rilp-1, rskn-1, smvt-1, snb-1, spi-4, T05H10.1, T13A10.2, tent-5, tpan-1, tsp-7, ttr-39, twk-43,
twk-46, ubq-1, unc-115, unc-18, unc-70, unc-76, Y43F8B.2, Y53F4B.45, Y54E2A.10, Y64G10A.7, Y67D8C.9, zip-2, ZK121.2, ZK380.6, ZK54.3

Genes expressed here: enriched, WBPaper00061651; WBPaper00066550 (5):
oig-1 cle-1 T20B3.14 F14B8.5 W07E11.1

Genes expressed here: enriched, WBPaper00066550 (60):
- Y51H7C.3 (Lzipper-MIP1 domain-containing protein)
- unc-77 (Sodium leak channel NALCN)
- F25B5.3 (5'-nucleotidase;Putative cytosolic 5'-nucleotidase 3;Transposase)
- F26F12.8 (uncharacterized protein)
- F47F2.1 (cAMP-dependent protein kinase, catalytic subunit-like)
- T10B5.4 (N-acetyltransferase domain-containing protein;aralkylamine N-acetyltransferase)
- W03G11.4 (uncharacterized protein)
- dsh-1 (DiSHevelled related)
- F36G3.2 (GNAT family N-acetyltransferase)
- lars-2 (leucine--tRNA ligase)
- lep-5 (ncRNA)
- zyx-1 (Zyxin)
- ZK1320.13 (Purkinje cell protein 4-like protein 1)
- T23F2.3 (UPF0057 membrane protein T23F2.3)
- lin-2 (Protein lin-2)
- C56G2.4 (uncharacterized protein)
- spv-1 (F-BAR domain-containing protein;Spermathecal Physiology Variant)
- lin-45 (Raf homolog serine/threonine-protein kinase)
- T13H5.1 (Receptor-type tyrosine-protein phosphatase kappa;Receptor-type tyrosine-protein phosphatase mu;protein-tyrosine-phosphatase)
- jac-1 (Fibronectin type-III domain-containing protein;Juxtamembrane domain-associated catenin)
- nlp-11 (Neuropeptide-like peptide 11)
- plp-1 (Transcriptional activator plp-1)
- F43C9.2 (Calmodulin;EF-hand domain-containing protein)
- ser-3 (G-protein coupled receptors family 1 profile domain-containing protein)
- ugtp-1 (UDP-galactose translocator 1)
- 21ur-12572 (ncRNA)
- npr-29 (putative G-protein coupled receptor npr-29)
- F32B4.5 (KCTD8/12/16 H1 domain-containing protein)
- lgc-12 (Ligand-Gated ion Channel)
- F13E9.11 (uncharacterized protein)
- T19C3.3 (uncharacterized protein)
- F55C12.4 (uncharacterized protein)
- F18A11.5 (BTB domain-containing protein)
- hot-9 (Homolog of Odr-2 (Two))
- F15G9.1 (Suppressor protein SRP40)
- C08G9.1 (Activin_recp domain-containing protein)
- lect-2 (Leukocyte cell-derived chemotaxin-2 homolog)
- K09F6.10 (DNA-directed DNA polymerase)
- fat-1 (Omega-3 fatty acid desaturase fat-1)
- rps-20 (Small ribosomal subunit protein uS10)
- AH9.6 (uncharacterized protein)
- nlp-8 (SFDRMGGTEFGLM)
- mab-3 (Protein male abnormal 3)
- F46C5.4 (uncharacterized protein)
- nlp-14 (Neuropeptide-Like Protein)
- C17H11.1 (G-protein coupled receptors family 1 profile domain-containing protein)
- ptr-6 (SSD domain-containing protein)
- T19H5.4 (uncharacterized protein)
- B0416.3 (uncharacterized protein)
- hot-6 (Protein quiver)
- H38K22.9 (TMhelix containing protein)
- sptf-2 (Specificity protein transcription factor 2)
- tns-1 (Tensin homolog)
- T01G6.1 (DeHydrogenases, Short chain)
- fbxc-53 (F-box C protein)
- gar-1 (G-protein coupled receptors family 1 profile domain-containing protein;putative muscarinic acetylcholine receptor gar-1)
- arrd-17 (Arrestin domain-containing protein 17)
- T01G1.2 (uncharacterized protein)
- F13D12.8 (Col_cuticle_N domain-containing protein)
- ser-7 (G-protein coupled receptors family 1 profile domain-containing protein)
